# atrial septum primum morphogenesis (GO:0003289)

Organism: Rattus norvegicus
Source: miEAA, GO Annotations indirect mature

microRNAs (9):
- rno-miR-200a-3p
- rno-miR-30c-5p
- rno-miR-290
- rno-miR-30a-5p
- rno-miR-382-5p
- rno-miR-1-3p
- rno-miR-130a-3p
- rno-miR-30e-5p
- rno-miR-30b-5p
